Organism: Rattus norvegicus
Source: Rat Genome Database disease ontology annotations
Evidence codes: ISO sequence orthology

Genes annotated directly (1):
- Ppp1r15b (protein phosphatase 1, regulatory subunit 15B): ISO from OMIM; ISO from ClinVar PMID:25741868

Disease: Microcephaly, Short Stature, and Impaired Glucose Metabolism 2
Identifier: DOID:9006272
Synonyms: MSSGM2
Parent terms: is a Microcephaly, Short Stature, and Impaired Glucose Metabolism
